# brain glioblastoma multiforme

Organism: Drosophila melanogaster
Source: Alliance of Genome Resources disease annotations
Evidence codes: IEA electronic annotation

A brain glioma that has material basis in abnormally proliferating cells derives from glial cells, has symptom seizure, headaches, nausea and vomiting, memory loss, changes to personality, mood or concentration; and localized neurological problems.

Associated genes (5):
- eEF2 (eukaryotic translation elongation factor 2): marker via orthology, IEA based on EEF2 (Hsa)
- Fas2 (Fasciclin 2): marker via orthology, IEA based on NCAM1 (Hsa)
- Fili (Fish-lips): implicated via orthology, IEA based on LRRC32 (Hsa)
- ltl (larval translucida): implicated via orthology, IEA based on LRRC32 (Hsa)
- Su(fu) (Suppressor of fused): marker via orthology, IEA based on SUFU (Hsa), Sufu (Rno)

Identifier: DOID:3073
Synonyms: brain glioblastoma; glioblastoma multiforme of brain
Parent terms: is a brain glioma; is a glioblastoma
